neuron apoptotic process
Canis lupus familiaris, Gene Ontology annotations

Any apoptotic process in a neuron, the basic cellular unit of nervous tissue. Each neuron consists of a body, an axon, and dendrites. Their purpose is to receive, conduct, and transmit impulses in the nervous system.

Identifier: GO:0051402
Synonyms: apoptosis of neuronal cells; apoptosis of neurons; neuron programmed cell death by apoptosis; neuronal cell apoptosis; neuronal cell programmed cell death by apoptosis; programmed cell death of neuronal cells by apoptosis
Parent terms: is a apoptotic process
Child terms with annotated genes: neuron intrinsic apoptotic signaling pathway in response to oxidative stress (2); motor neuron apoptotic process (4)
Aspect: biological process
Evidence codes: IBA biological aspect of ancestor; IEA electronic annotation; ISS sequence or structural similarity

Genes annotated directly (3):
- GAPDH (glyceraldehyde-3-phosphate dehydrogenase): involved in, ISS
- LONRF2 (LON peptidase N-terminal domain and ring finger 2): involved in, IBA
- LMTK1 (lemur tail kinase 1): involved in, IBA

Genes annotated directly: involved in, IEA (9):
- ATN1 (atrophin 1)
- NLRP1 (NLR family pyrin domain containing 1)
- VPS54 (VPS54 subunit of GARP complex)
- SLC1A1 (solute carrier family 1 member 1)
- NGFR (nerve growth factor receptor)
- TRPC5 (transient receptor potential cation channel subfamily C member 5)
- NAE1 (NEDD8 activating enzyme E1 subunit 1)
- NPR2 (natriuretic peptide receptor 2)
- ERBB3 (erb-b2 receptor tyrosine kinase 3)

Genes annotated directly: involved in, IBA; IEA (6):
DIABLO MAP3K5 CDK5 TNFRSF21 A0A8I3RXZ7 FAM162A

Further genes annotated to more specific terms (4):
NR3C1 ATF2 DAXX FAS
